GO Molecular Function Annotations 2015
Organism: Homo sapiens
Source: Harmonizome

GUSB, HPSE, KL (beta-glucuronidase activity; Catalysis of the reaction: a beta-D-glucuronoside + H2O = an alcohol + D-glucuronate. (Gene Ontology, GO_0004566))
AGL (glycogen debranching enzyme activity; Catalysis of the cleavage of branch points in branched glycogen polymers. (Gene Ontology, GO_0004133))
FASN, MCAT ([acyl-carrier-protein] s-malonyltransferase activity; Catalysis of the reaction: malonyl-CoA + [acyl-carrier protein] = CoA + malonyl-[acyl-carrier protein]. (Gene Ontology, GO_0004314))
CHST3, CHST7 (chondroitin 6-sulfotransferase activity; Catalysis of the reaction: 3'-phosphoadenosine 5'-phosphosulfate + chondroitin = adenosine 3',5'-bisphosphate + chondroitin 6'-sulfate. (Gene Ontology, GO_0008459))
CLCN3, TTYH1 (volume-sensitive chloride channel activity; Catalysis of the transmembrane transfer of a chloride ion by a volume-sensitive channel. A volume-sensitive channel is a channel that responds to changes in the volume of a cell. (Gene Ontology, GO_0072320))
CYP2J2 (arachidonic acid 11,12-epoxygenase activity; Catalysis of an NADPH- and oxygen-dependent reaction that converts arachidonic acid to cis-11,12-epoxyeicosatrienoic acid. (Gene Ontology, GO_0008405))
ACYP1, ACYP2 (acylphosphatase activity; Catalysis of the reaction: an acyl phosphate + H2O = a carboxylate + phosphate. (Gene Ontology, GO_0003998))
ENTPD6 (guanosine-5'-triphosphate,3'-diphosphate diphosphatase activity; Catalysis of the reaction: guanosine 5'-triphosphate,3'-diphosphate + H2O = guanosine 5'-diphosphate,3'-diphosphate + phosphate. (Gene Ontology, GO_0008894))
CDKAL1 (n6-threonylcarbomyladenosine methylthiotransferase activity; Catalysis of the methylthiolation (-SCH3 addition) at the C2 of the adenosine ring of N6-threonylcarbomyladenosine (t6A) in tRNA, to form 2-methylthio-N6-threonylcarbamoyladenosine (ms2t6A). (Gene Ontology, GO_0035598))
FSHB (follicle-stimulating hormone activity; The action characteristic of follicle-stimulating hormone (FSH), a gonadotrophic glycoprotein hormone secreted, in mammals, by the anterior pituitary gland. Upon receptor binding, FSH stimulates growth of Graafian follicles in the ovaries in females, and stimulates the epithelium of the seminiferous tubules to increase spermatogenesis. (Gene Ontology, GO_0016913))
GDI1, GDI2 (rab gdp-dissociation inhibitor activity; Prevents the dissociation of GDP from the small GTPase Rab, thereby preventing GTP from binding. (Gene Ontology, GO_0005093))
FASN, OLAH (palmitoyl-[acyl-carrier-protein] hydrolase activity; Catalysis of the reaction: palmitoyl-[acyl-carrier protein] + H2O = [acyl-carrier protein] + palmitate. (Gene Ontology, GO_0016296))
DLAT (dihydrolipoyllysine-residue acetyltransferase activity; Catalysis of the reaction: acetyl-CoA + dihydrolipoamide = CoA + S-acetyldihydrolipoamide. (Gene Ontology, GO_0004742))
MSRA, TXN2 (peptide-methionine (s)-s-oxide reductase activity; Catalysis of the reactions: peptide-L-methionine + thioredoxin disulfide + H2O = peptide-L-methionine (S)-S-oxide + thioredoxin, and L-methionine + thioredoxin disulfide + H2O = L-methionine (S)-S-oxide + thioredoxin. Can act on oxidized methionine in peptide linkage with specificity for the S enantiomer. Thioredoxin disulfide is the oxidized form of thioredoxin. (Gene Ontology, GO_0008113))
SLC6A15 (proline:sodium symporter activity; Catalysis of the transfer of a solute or solutes from one side of a membrane to the other according to the reaction: proline(out) + Na+(out) = proline(in) + Na+(in). (Gene Ontology, GO_0005298))
KIFC1 (atp-dependent microtubule motor activity, minus-end-directed)
EXT1, EXT2 (heparan sulfate n-acetylglucosaminyltransferase activity; Catalysis of the reaction: UDP-N-acetyl-D-glucosamine + heparan sulfate = UDP + (N-acetyl-D-glucosaminyl)-heparan sulfate. (Gene Ontology, GO_0042328))
NUDT10, NUDT11, NUDT3, NUDT4 (inositol-1,5-bisdiphosphate-2,3,4,6-tetrakisphosphate 1-diphosphatase activity; Catalysis of the reaction: 1,5-bisdiphosphoinositol-1D-myo-inositol 2,3,4,6-tetrakisphosphate + H2O = 1-diphospho-1D-myo-inositol 1,2,3,4,6-pentakisphosphate + phosphate + H+. (Gene Ontology, GO_0052846))
FECH (ferrochelatase activity; Catalysis of the reaction: protoheme = Fe(2+) + protoporphyrin IX. (Gene Ontology, GO_0004325))
AMD1 (adenosylmethionine decarboxylase activity; Catalysis of the reaction: S-adenosyl-L-methionine + H(+) = S-adenosylmethioninamine + CO(2). (Gene Ontology, GO_0004014))
NIT1 (nitrilase activity; Catalysis of the reaction: a nitrile + H2O = a carboxylate + NH3. Acts on a wide range of aromatic nitriles including (indole-3-yl)-acetonitrile and some aliphatic nitriles, and on the corresponding acid amides. (Gene Ontology, GO_0000257))
CNR1, CNR2, GPR55 (cannabinoid receptor activity; Combining with a cannabinoid to initiate a change in cell activity. Cannabinoids are a class of diverse chemical compounds that include the endocannabinoids and the phytocannabinoids. (Gene Ontology, GO_0004949))
ENPP4, FHIT (bis(5'-adenosyl)-triphosphatase activity; Catalysis of the reaction: P(1),P(3)-bis(5'-adenosyl) triphosphate + H(2)O = ADP + AMP + 2 H(+). (Gene Ontology, GO_0047710))
FASN, OLAH (myristoyl-[acyl-carrier-protein] hydrolase activity; Catalysis of the reaction: myristoyl-[acyl-carrier protein] + H2O = [acyl-carrier protein] + myristate. (Gene Ontology, GO_0016295))
AKR1B10, AKR1C3 (geranylgeranyl reductase activity; Catalysis of the formation of phytyl group from the stepwise reduction of a geranylgeranyl group. (Gene Ontology, GO_0045550))
DDC (l-dopa decarboxylase activity; Catalysis of the reaction: L-dopa + H+ = CO2 + dopamine. (Gene Ontology, GO_0036468))
DHFR, DHFR2 (dihydrofolate reductase activity; Catalysis of the reaction: 5,6,7,8-tetrahydrofolate + NADP+ = 7,8-dihydrofolate + NADPH + H+. (Gene Ontology, GO_0004146))
TPK1 (thiamine diphosphokinase activity; Catalysis of the reaction: ATP + thiamine = AMP + thiamine diphosphate. (Gene Ontology, GO_0004788))
HDDC3 (guanosine-3',5'-bis(diphosphate) 3'-diphosphatase activity; Catalysis of the reaction: guanosine 3',5'-bis(diphosphate) + H2O = guanosine 5'-diphosphate + diphosphate. (Gene Ontology, GO_0008893))
TPGS1, TTLL1 (tubulin-glutamic acid ligase activity; Catalysis of the posttranslational transfer of one or more glutamate residues to the gamma-carboxyl group(s) of one or more specific glutamate residues on a tubulin molecule. (Gene Ontology, GO_0070740))
